Relations of Homo sapiens FAM200C in curated interaction databases, through Pathway Commons

FAM200C interacts with ARID3A (IntAct/BioGRID) [PMID 28514442, 33961781]; BMAL2 (IntAct/BioGRID) [PMID 28514442, 33961781]; CEP126 (IntAct/BioGRID) [PMID 21900206]; CRLF3 (IntAct/BioGRID) [PMID 28514442, 33961781]; DDIT4L (IntAct/BioGRID) [PMID 32296183]; EED (IntAct/BioGRID) [PMID 21900206]; EEF1G (IntAct/BioGRID) [PMID 21900206]; HSF4 (IntAct/BioGRID) [PMID 21900206]; MBTPS1 (IntAct/BioGRID) [PMID 21900206]; MEOX2 (BioGRID) [PMID 32296183]; METTL21A (IntAct/BioGRID) [PMID 21516116, 31515488, 32296183]; NAB2 (IntAct/BioGRID) [PMID 25416956, 31515488, 32296183]; NXF1 (BioGRID) [PMID 22658674]; REL (IntAct/BioGRID) [PMID 32296183]; ZNF507 (IntAct/BioGRID) [PMID 28514442, 33961781].